Organism: Homo sapiens
Source: DSigDB
Evidence: ChEMBL activity

Targets (32):
- ALDH1A1 (aldehyde dehydrogenase 1 family member A1): Potency 12589.3 nM
- FEN1 (flap structure-specific endonuclease 1): Potency 2377.8 nM
- BLM (BLM RecQ like helicase): Potency 28183.8 nM
- XDH (xanthine dehydrogenase)
- KDM4E (lysine demethylase 4E): Potency 8912.5 nM; Potency 14125.4 nM; Potency 10000.0 nM
- ALOX15B (arachidonate 15-lipoxygenase type B): Potency 15848.9 nM; Potency 12589.3 nM
- TOP2A (DNA topoisomerase II alpha)
- ALOX15 (arachidonate 15-lipoxygenase): Potency 794.3 nM
- PIK3CA (phosphatidylinositol-4,5-bisphosphate 3-kinase catalytic subunit alpha)
- EHMT2 (euchromatic histone lysine methyltransferase 2): Potency 28183.8 nM; Potency 12589.3 nM
- POLB (DNA polymerase beta): Potency 199.5 nM
- CYP3A4 (cytochrome P450 family 3 subfamily A member 4): AC50 15848.9 nM; Potency 6309.6 nM
- GALK1 (galactokinase 1): Potency 42128.5 nM
- HSF1 (heat shock transcription factor 1)
- TOP1 (DNA topoisomerase I)
- HSD17B10 (hydroxysteroid 17-beta dehydrogenase 10): Potency 158.5 nM; Potency 1000.0 nM; Potency 125.9 nM; Potency 251.2 nM
- MAPT (microtubule associated protein tau): Potency 17782.8 nM; Potency 11220.2 nM; Potency 10000.0 nM; Potency 2511.9 nM
- CYP1A2 (cytochrome P450 family 1 subfamily A member 2): AC50 316.23 nM
- CYP2C19 (cytochrome P450 family 2 subfamily C member 19): Potency 15848.9 nM
- HPGD (15-hydroxyprostaglandin dehydrogenase): Potency 8912.5 nM; Potency 19952.6 nM
- PON1 (paraoxonase 1)
- DRD1 (dopamine receptor D1): Potency 4109.2 nM
- CYP2C9 (cytochrome P450 family 2 subfamily C member 9): Potency 7943.3 nM
- RECQL (RecQ like helicase): Potency 2511.9 nM; Potency 1778.3 nM
- ATAD5 (ATPase family AAA domain containing 5): Potency 20587.8 nM
- F2 (coagulation factor II, thrombin)
- NFKB1 (nuclear factor kappa B subunit 1): Potency 5623.4 nM
- GPR35 (G protein-coupled receptor 35)
- AVPR2 (arginine vasopressin receptor 2)
- HSPB1 (heat shock protein family B (small) member 1)
- MPHOSPH8 (M-phase phosphoprotein 8): Potency 39810.7 nM
- HIF1A (hypoxia inducible factor 1 subunit alpha): Potency 10000.0 nM

Compound: quercetin
